Organism: Bos taurus
Source: Gene Ontology annotations
Aspect: molecular function
Evidence codes: IBA biological aspect of ancestor; IEA electronic annotation; ISS sequence or structural similarity

Genes annotated directly (7):
- AICDA: enables, IBA; IEA; ISS
- APOBEC1 (apolipoprotein B mRNA editing enzyme catalytic subunit 1): enables, IBA
- APOBEC2 (apolipoprotein B mRNA editing enzyme catalytic subunit 2): enables, IBA; IEA
- CDA: enables, IEA
- APOBEC3Z1 (apolipoprotein B mRNA editing enzyme, catalytic polypeptide-like 3A): enables, IEA
- CDADC1: enables, IEA
- APOBEC3H (apolipoprotein B mRNA editing enzyme catalytic subunit 3H): enables, IBA; IEA

GO term: cytidine deaminase activity
Catalysis of the reaction: cytidine + H+ + H2O = uridine + NH4 and deoxycytidine + H+ + H2O = deoxyuridine + NH4+.
Identifier: GO:0004126
Synonyms: (deoxy)cytidine deaminase activity
Parent terms: is a hydrolase activity, acting on carbon-nitrogen (but not peptide) bonds, in cyclic amidines; is a deaminase activity
